MP_SMALL_THORACIC_CAGE
Mus musculus, MSigDB 2026.2.Mm, Mammalian Phenotype Ontology

reduced size of the bony and cartilaginous structure enclosing the thoracic cavity, consisting of the thoracic vertebrae, ribs, costal cartilages, and sternum

Exact source: MP:0010103

Members (20):
- Glg1 (golgi apparatus protein 1)
- Flnb (filamin, beta)
- Npr3 (natriuretic peptide receptor 3)
- Smarcad1 (SNF2 related chromatin remodeling ATPase with DExD box 1)
- Fgfr3 (fibroblast growth factor receptor 3)
- Chst11 (carbohydrate sulfotransferase 11)
- Safb (scaffold attachment factor B)
- Col2a1 (collagen, type II, alpha 1)
- Chuk (conserved helix-loop-helix ubiquitous kinase)
- Sox9 (SRY (sex determining region Y)-box 9)
- Ift25 (intraflagellar transport 25)
- Nabp2 (nucleic acid binding protein 2)
- Evc (EvC ciliary complex subunit 1)
- Ccp110 (centriolar coiled coil protein 110)
- Nog (noggin)
- Med31 (mediator complex subunit 31)
- Xylt1 (xylosyltransferase 1)
- Fgfrl1 (fibroblast growth factor receptor-like 1)
- Trps1 (transcriptional repressor GATA binding 1)
- Trip11 (thyroid hormone receptor interactor 11)
